Organism: Homo sapiens
Source: DisGeNET, all sources
Class: Finding

Score 0.1 to 0.3 (8):
- BGN (biglycan)
- FGFR2 (fibroblast growth factor receptor 2)
- IDUA (alpha-L-iduronidase)
- PCNT (pericentrin)
- POR (cytochrome p450 oxidoreductase)
- PTH1R (parathyroid hormone 1 receptor)
- RSPRY1 (ring finger and SPRY domain containing 1)
- BMPER (BMP binding endothelial regulator)

Disease: Narrow pelvis bone
UMLS: C1848103
